biological process
Homo sapiens, miEAA, miRPathDB GO Biological process mature

microRNAs (85):
hsa-let-7c-5p hsa-miR-1-3p hsa-miR-100-5p hsa-miR-103a-3p hsa-miR-10a-5p hsa-miR-10b-5p hsa-miR-1179 hsa-miR-125b-5p hsa-miR-126-3p hsa-miR-128-3p hsa-miR-130a-3p hsa-miR-130b-3p hsa-miR-132-3p hsa-miR-139-5p hsa-miR-145-5p hsa-miR-146a-5p hsa-miR-148a-3p hsa-miR-149-5p hsa-miR-152-3p hsa-miR-155-5p hsa-miR-15a-5p hsa-miR-15b-5p hsa-miR-17-3p hsa-miR-181b-5p hsa-miR-186-5p
hsa-miR-18a-5p hsa-miR-193b-3p hsa-miR-195-5p hsa-miR-199a-5p hsa-miR-199b-5p hsa-miR-19a-3p hsa-miR-19b-3p hsa-miR-200b-3p hsa-miR-200c-3p hsa-miR-203a-3p hsa-miR-21-5p hsa-miR-210-3p hsa-miR-212-3p hsa-miR-215-5p hsa-miR-218-5p hsa-miR-221-3p hsa-miR-222-3p hsa-miR-223-3p hsa-miR-23a-3p hsa-miR-23b-3p hsa-miR-26a-5p hsa-miR-27a-3p hsa-miR-296-3p hsa-miR-29a-3p hsa-miR-29b-3p
hsa-miR-300 hsa-miR-301a-3p hsa-miR-301b-3p hsa-miR-30a-5p hsa-miR-30b-5p hsa-miR-30c-5p hsa-miR-30d-5p hsa-miR-30e-5p hsa-miR-324-5p hsa-miR-331-3p hsa-miR-342-3p hsa-miR-34a-5p hsa-miR-378a-3p hsa-miR-424-5p hsa-miR-429 hsa-miR-4467 hsa-miR-452-5p hsa-miR-454-3p hsa-miR-4666a-3p hsa-miR-4678 hsa-miR-4721 hsa-miR-484 hsa-miR-503-5p hsa-miR-5681b hsa-miR-582-5p
hsa-miR-615-3p hsa-miR-663a hsa-miR-6792-5p hsa-miR-6826-5p hsa-miR-6835-3p hsa-miR-7152-5p hsa-miR-744-5p hsa-miR-877-3p hsa-miR-9-5p hsa-miR-96-5p
